xenobiotic catabolic process
Sus scrofa, Gene Ontology annotations

The chemical reactions and pathways resulting in the breakdown of a xenobiotic compound, a compound foreign to the organism exposed to it, carried out by individual cells. It may be synthesized by another organism (like ampicilin) or it can be a synthetic chemical.

Identifier: GO:0042178
Synonyms: xenobiotic breakdown; xenobiotic catabolism; xenobiotic degradation
Parent terms: is a xenobiotic metabolic process; is a catabolic process
Aspect: biological process
Evidence codes: IBA biological aspect of ancestor; IEA electronic annotation; ISS sequence or structural similarity

Genes annotated directly (3):
- CRYZ (crystallin zeta): involved in, ISS
- GSTO1 (glutathione S-transferase omega 1): involved in, ISS
- CYP1A2 (cytochrome P450 family 1 subfamily A member 2): involved in, IBA; IEA

Genes annotated directly: involved in, IBA (6):
- CYP2C42 (cytochrome P450 family 2 subfamily C member 42)
- LOC100739741 (cytochrome P450 2C23-like)
- CYP1B1 (cytochrome P450 family 1 subfamily B member 1)
- CYP2C33 (cytochrome P450 family 2 subfamily C member 33)
- CYP2C301 (cytochrome P450 family 2 subfamily C member 301)
- CYP2C297 (cytochrome P450 family 2 subfamily C member 297)

Genes annotated directly: involved in, IEA (8):
- A0A5G2R7F0
- CYP2D6 (cytochrome P450 family 2 subfamily D member 6)
- DPYD (dihydropyrimidine dehydrogenase)
- GSTM3 (glutathione S-transferase mu 3)
- NR1I2 (nuclear receptor subfamily 1 group I member 2)
- NUDT15 (nudix hydrolase 15)
- PRKCE (protein kinase C epsilon)
- UPP2 (uridine phosphorylase 2)
